18722011-SuppTable2i
Homo sapiens, Harmonizome dataset GeneSigDB Published Gene Signatures

Study: PMID:18722011
Link: http://genesigdb.org/genesigdb/signaturedetail.jsp?signatureId=18722011-SuppTable2i
Set type: PubMedID
Association: gene-PubMedID associations by PubMedID of publication reporting gene signature
Measurement: association by data aggregation

Genes (40):
- APBB2 (amyloid beta precursor protein binding family B member 2)
- BIN3 (bridging integrator 3)
- CDC42 (cell division cycle 42)
- CDK11A (cyclin dependent kinase 11A)
- CENPE (centromere protein E)
- CGRRF1 (cell growth regulator with ring finger domain 1)
- CIDEB (cell death inducing DFFA like effector b)
- CISH (cytokine inducible SH2 containing protein)
- CPAP (centrosome assembly and centriole elongation protein)
- CUL4A (cullin 4A)
- CUL5 (cullin 5)
- DNAJA3 (DnaJ heat shock protein family (Hsp40) member A3)
- DNPH1 (2'-deoxynucleoside 5'-phosphate N-hydrolase 1)
- DRC4 (dynein regulatory complex subunit 4)
- E2F4 (E2F transcription factor 4)
- ESPL1 (extra spindle pole bodies like 1, separase)
- FOSB (FosB proto-oncogene, AP-1 transcription factor subunit)
- FOXO3 (forkhead box O3)
- GAS2L1 (growth arrest specific 2 like 1)
- GAS6 (growth arrest specific 6)
- GTSE1 (G2 and S-phase expressed 1)
- ING2 (inhibitor of growth family member 2)
- ING3 (inhibitor of growth family member 3)
- KHDRBS1 (KH RNA binding domain containing, signal transduction associated 1)
- LRBA (LPS responsive beige-like anchor protein)
- MIR765 (microRNA 765)
- MOS (MOS proto-oncogene, serine/threonine kinase)
- MYH11 (myosin heavy chain 11)
- NF1 (neurofibromin 1)
- PML (PML nuclear body scaffold)
- PPBP (pro-platelet basic protein)
- PPM1D (protein phosphatase, Mg2+/Mn2+ dependent 1D)
- PTMS (parathymosin)
- PTN (pleiotrophin)
- RAD9A (RAD9 checkpoint clamp component A)
- RB1CC1 (RB1 inducible coiled-coil 1)
- RECK (reversion inducing cysteine rich protein with kazal motifs)
- SEPTIN11 (septin 11)
- UMOD (uromodulin)
- ZW10 (zw10 kinetochore protein)
